Organism: Homo sapiens
Source: Gene Ontology annotations
Aspect: biological process
Evidence codes: IDA direct assay; IEA electronic annotation; IMP mutant phenotype; ISS sequence or structural similarity

Genes annotated directly (15):
- AMBRA1 (autophagy and beclin 1 regulator 1): involved in, IDA PMID:30217973
- CERS1 (ceramide synthase 1): involved in, IDA PMID:22922758
- DELE1 (DAP3 binding cell death enhancer 1): involved in, IDA PMID:38340717
- EIF2AK1 (eukaryotic translation initiation factor 2 alpha kinase 1): involved in, IDA PMID:38340717
- FBXO7 (F-box protein 7): involved in, IDA (occurs in dopaminergic neuron) PMID:26310625; IEA
- HTT (huntingtin): involved in, IMP PMID:25686248
- IRGM (immunity related GTPase M): involved in, IDA PMID:21102437; IDA PMID:32939830
- NOD2 (nucleotide binding oligomerization domain containing 2): involved in, ISS
- PRKN (parkin RBR E3 ubiquitin protein ligase): involved in, IDA PMID:20098416; IDA PMID:26310625; IEA
- SLC25A4 (solute carrier family 25 member 4): involved in, ISS; IEA
- SLC25A5 (solute carrier family 25 member 5): involved in, ISS; IEA
- STUB1 (STIP1 homology and U-box containing protein 1): involved in, ISS; IEA
- UBE2A (ubiquitin conjugating enzyme E2 A): involved in, IDA PMID:23685073
- VDAC1 (voltage dependent anion channel 1): involved in, IDA PMID:20098416
- VPS13D (vacuolar protein sorting 13 homolog D): involved in, IMP PMID:29307555

Further genes annotated to more specific terms (8):
- ATP5IF1 (ATP synthase inhibitory factor subunit 1)
- CDC37 (cell division cycle 37, HSP90 cochaperone)
- HDAC6 (histone deacetylase 6)
- HK2 (hexokinase 2)
- HUWE1 (HECT, UBA and WWE domain containing E3 ubiquitin protein ligase 1)
- MUL1 (mitochondrial E3 ubiquitin protein ligase 1)
- PINK1 (PTEN induced kinase 1)
- TOMM7 (translocase of outer mitochondrial membrane 7)

GO term: positive regulation of mitophagy
Any process that activates or increases the frequency, rate or extent of mitophagy.
Identifier: GO:1901526
Synonyms: positive regulation of macromitophagy; up regulation of macromitophagy; up-regulation of macromitophagy; upregulation of macromitophagy
Parent terms: is a positive regulation of macroautophagy; is a regulation of mitophagy; is a positive regulation of autophagy of mitochondrion
Regulates: positively regulates mitophagy
Child terms with annotated genes: positive regulation of type 2 mitophagy (10)
